Organism: Homo sapiens
Source: Harmonizome dataset GAD Gene-Disease Associations
Set type: disease
Association: gene-disease associations curated from genetic association studies
Measurement: genetic association by data aggregation from genome-wide association and other genetic association studies

Genes (17):
ATG16L1, HLA-DRB1, IBD5, IL17F, IL1B, IL1RN, IL2, IL23R, MAP3K1, NOD1, NOD2, NR1I2, SLC11A1, SLC22A5, TLR2, TLR4, TNF

Set: colitis, ulcerative; crohn disease
disease cluster belonging to disease group immune (Genetic Association Database)
